Exhausted CD4+ T cell, Liver
Homo sapiens, CellMarker 2.0

Cell Ontology: CL:0000624
Papers: Landscape of Infiltrating T Cells in Liver Cancer Revealed by Single-Cell Sequencing. Cell 2017 (PMID 28622514)
Tissue: Liver
Condition: normal

Marker genes (122):
- ADAM19 (ADAM metallopeptidase domain 19): single-cell sequencing (PMID 28622514)
- AHI1 (Abelson helper integration site 1): single-cell sequencing (PMID 28622514)
- AKAP5 (A-kinase anchoring protein 5): single-cell sequencing (PMID 28622514)
- AKR1A1 (aldo-keto reductase family 1 member A1): single-cell sequencing (PMID 28622514)
- ARHGAP9 (Rho GTPase activating protein 9): single-cell sequencing (PMID 28622514)
- ASB2 (ankyrin repeat and SOCS box containing 2): single-cell sequencing (PMID 28622514)
- ATP5F1C (ATP synthase F1 subunit gamma): reported as ATP5C1; single-cell sequencing (PMID 28622514)
- ATP6V1A (ATPase H+ transporting V1 subunit A): single-cell sequencing (PMID 28622514)
- ATXN1 (ataxin 1): single-cell sequencing (PMID 28622514)
- BATF (basic leucine zipper ATF-like transcription factor): single-cell sequencing (PMID 28622514)
- BBLN (bublin coiled coil protein): reported as C9orf16; single-cell sequencing (PMID 28622514)
- BHLHE40-AS1 (BHLHE40 antisense RNA 1): single-cell sequencing (PMID 28622514)
- BST2 (bone marrow stromal cell antigen 2): single-cell sequencing (PMID 28622514)
- BTLA (B and T lymphocyte associated): single-cell sequencing (PMID 28622514)
- CAMK1 (calcium/calmodulin dependent protein kinase I): single-cell sequencing (PMID 28622514)
- CAPZB (capping actin protein of muscle Z-line subunit beta): single-cell sequencing (PMID 28622514)
- CCDC50 (coiled-coil domain containing 50): single-cell sequencing (PMID 28622514)
- CD38 (CD38 molecule): single-cell sequencing (PMID 28622514)
- CD82 (CD82 molecule): single-cell sequencing (PMID 28622514)
- CD84 (CD84 molecule): single-cell sequencing (PMID 28622514)
- CDKN2A (cyclin dependent kinase inhibitor 2A): single-cell sequencing (PMID 28622514)
- CEMIP2 (cell migration inducing hyaluronidase 2): reported as TMEM2; single-cell sequencing (PMID 28622514)
- CHN1 (chimerin 1): single-cell sequencing (PMID 28622514)
- CKAP2 (cytoskeleton associated protein 2): single-cell sequencing (PMID 28622514)
- CLTC (clathrin heavy chain): single-cell sequencing (PMID 28622514)
- CREM (cAMP responsive element modulator): single-cell sequencing (PMID 28622514)
- CTLA4 (cytotoxic T-lymphocyte associated protein 4): single-cell sequencing (PMID 28622514)
- CTSD (cathepsin D): single-cell sequencing (PMID 28622514)
- CXCL13 (C-X-C motif chemokine ligand 13): single-cell sequencing (PMID 28622514)
- DBNL (drebrin like): single-cell sequencing (PMID 28622514)
- DLX5 (distal-less homeobox 5): reported as SHFM1; single-cell sequencing (PMID 28622514)
- DNPH1 (2'-deoxynucleoside 5'-phosphate N-hydrolase 1): single-cell sequencing (PMID 28622514)
- DR1 (down-regulator of transcription 1): single-cell sequencing (PMID 28622514)
- DUSP4 (dual specificity phosphatase 4): single-cell sequencing (PMID 28622514)
- ENTPD1 (ectonucleoside triphosphate diphosphohydrolase 1): single-cell sequencing (PMID 28622514)
- EPSTI1 (epithelial stromal interaction 1): single-cell sequencing (PMID 28622514)
- ETV7 (ETS variant transcription factor 7): single-cell sequencing (PMID 28622514)
- F2R (coagulation factor II thrombin receptor): single-cell sequencing (PMID 28622514)
- FKBP1A-SDCBP2 (FKBP1A-SDCBP2 readthrough (NMD candidate)): single-cell sequencing (PMID 28622514)
- FUT8 (fucosyltransferase 8): single-cell sequencing (PMID 28622514)
- GALM (galactose mutarotase): single-cell sequencing (PMID 28622514)
- GAPDH (glyceraldehyde-3-phosphate dehydrogenase): single-cell sequencing (PMID 28622514)
- GBP4 (guanylate binding protein 4): single-cell sequencing (PMID 28622514)
- GNG4 (G protein subunit gamma 4): single-cell sequencing (PMID 28622514)
- GSPT1 (G1 to S phase transition 1): single-cell sequencing (PMID 28622514)
- HAVCR2 (hepatitis A virus cellular receptor 2): single-cell sequencing (PMID 28622514)
- HNRNPK (heterogeneous nuclear ribonucleoprotein K): single-cell sequencing (PMID 28622514)
- ICOS (inducible T cell costimulator): single-cell sequencing (PMID 28622514)
- IFI27L2 (interferon alpha inducible protein 27 like 2): single-cell sequencing (PMID 28622514)
- IFI35 (interferon induced protein 35): single-cell sequencing (PMID 28622514)
- IFNG (interferon gamma): single-cell sequencing (PMID 28622514)
- IGFLR1 (IGF like family receptor 1): single-cell sequencing (PMID 28622514)
- IKZF3 (IKAROS family zinc finger 3): single-cell sequencing (PMID 28622514)
- IL21 (interleukin 21): single-cell sequencing (PMID 28622514)
- ITGA2 (integrin subunit alpha 2): single-cell sequencing (PMID 28622514)
- ITM2A (integral membrane protein 2A): single-cell sequencing (PMID 28622514)
- KCNK5 (potassium two pore domain channel subfamily K member 5): single-cell sequencing (PMID 28622514)
- LAP3 (leucine aminopeptidase 3): single-cell sequencing (PMID 28622514)
- LASP1 (LIM and SH3 protein 1): single-cell sequencing (PMID 28622514)
- LIMA1 (LIM domain and actin binding 1): single-cell sequencing (PMID 28622514)
- LIMS1 (LIM zinc finger domain containing 1): single-cell sequencing (PMID 28622514)
- LINC00963 (long independently transcribed non-coding RNA 963): single-cell sequencing (PMID 28622514)
- LYST (lysosomal trafficking regulator): single-cell sequencing (PMID 28622514)
- MAF (MAF bZIP transcription factor): single-cell sequencing (PMID 28622514)
- MAP1LC3A (microtubule associated protein 1 light chain 3 alpha): single-cell sequencing (PMID 28622514)
- MAPKAPK3 (MAPK activated protein kinase 3): single-cell sequencing (PMID 28622514)
- METTL8 (methyltransferase 8, tRNA N3-cytidine): single-cell sequencing (PMID 28622514)
- MIR155HG (MIR155 host gene): single-cell sequencing (PMID 28622514)
- N4BP2 (NEDD4 binding protein 2): single-cell sequencing (PMID 28622514)
- NAB1 (NGFI-A binding protein 1): single-cell sequencing (PMID 28622514)
- NDFIP2 (Nedd4 family interacting protein 2): single-cell sequencing (PMID 28622514)
- NMI (N-myc and STAT interactor): single-cell sequencing (PMID 28622514)
- NR3C1 (nuclear receptor subfamily 3 group C member 1): single-cell sequencing (PMID 28622514)
- NUTF2 (nuclear transport factor 2): single-cell sequencing (PMID 28622514)
- OGG1 (8-oxoguanine DNA glycosylase): single-cell sequencing (PMID 28622514)
- PDCD1 (programmed cell death 1): single-cell sequencing (PMID 28622514)
- PDE7B (phosphodiesterase 7B): single-cell sequencing (PMID 28622514)
- PHEX (phosphate regulating endopeptidase X-linked): single-cell sequencing (PMID 28622514)
- PHTF2 (putative homeodomain transcription factor 2): single-cell sequencing (PMID 28622514)
- PKM (pyruvate kinase M1/2): single-cell sequencing (PMID 28622514)
- PRKAG1 (protein kinase AMP-activated non-catalytic subunit gamma 1): single-cell sequencing (PMID 28622514)
- PRKAR1A (protein kinase cAMP-dependent type I regulatory subunit alpha): single-cell sequencing (PMID 28622514)
- PSME2 (proteasome activator subunit 2): single-cell sequencing (PMID 28622514)
- PTPN11 (protein tyrosine phosphatase non-receptor type 11): single-cell sequencing (PMID 28622514)
- PTTG1 (PTTG1 regulator of sister chromatid separation, securin): single-cell sequencing (PMID 28622514)
- RAB11FIP1 (RAB11 family interacting protein 1): single-cell sequencing (PMID 28622514)
- RABGAP1L (RAB GTPase activating protein 1 like): single-cell sequencing (PMID 28622514)
- RBPJ (recombination signal binding protein for immunoglobulin kappa J region): single-cell sequencing (PMID 28622514)
- RGS1 (regulator of G protein signaling 1): single-cell sequencing (PMID 28622514)
- RGS2 (regulator of G protein signaling 2): single-cell sequencing (PMID 28622514)
- RHBDD2 (rhomboid domain containing 2): single-cell sequencing (PMID 28622514)
- RILPL2 (Rab interacting lysosomal protein like 2): single-cell sequencing (PMID 28622514)
- RNF19A (ring finger protein 19A, RBR E3 ubiquitin protein ligase): single-cell sequencing (PMID 28622514)
- SARDH (sarcosine dehydrogenase): single-cell sequencing (PMID 28622514)
- SFXN1 (sideroflexin 1): single-cell sequencing (PMID 28622514)
- SIRPG (signal regulatory protein gamma): single-cell sequencing (PMID 28622514)
- SLC6A6 (solute carrier family 6 member 6): single-cell sequencing (PMID 28622514)
- SLC9A9 (solute carrier family 9 member A9): single-cell sequencing (PMID 28622514)
- SMC5 (structural maintenance of chromosomes 5): single-cell sequencing (PMID 28622514)
- SPOCK2 (SPARC (osteonectin), cwcv and kazal like domains proteoglycan 2): single-cell sequencing (PMID 28622514)
- SQOR (sulfide quinone oxidoreductase): reported as SQRDL; single-cell sequencing (PMID 28622514)
- SRGN (serglycin): single-cell sequencing (PMID 28622514)
- ST8SIA1 (ST8 alpha-N-acetyl-neuraminide alpha-2,8-sialyltransferase 1): single-cell sequencing (PMID 28622514)
- SUSD6 (sushi domain containing 6): single-cell sequencing (PMID 28622514)
- SYNJ1 (synaptojanin 1): single-cell sequencing (PMID 28622514)
- TBC1D2B (TBC1 domain family member 2B): single-cell sequencing (PMID 28622514)
- TBXAS1 (thromboxane A synthase 1): single-cell sequencing (PMID 28622514)
- TIGIT (T cell immunoreceptor with Ig and ITIM domains): single-cell sequencing (PMID 28622514)
- TNFRSF18 (TNF receptor superfamily member 18): single-cell sequencing (PMID 28622514)
- TNFSF8 (TNF superfamily member 8): single-cell sequencing (PMID 28622514)
- TOX (thymocyte selection associated high mobility group box): single-cell sequencing (PMID 28622514)
- TOX2 (TOX high mobility group box family member 2): single-cell sequencing (PMID 28622514)
- TPI1 (triosephosphate isomerase 1): single-cell sequencing (PMID 28622514)
- TRAF3 (TNF receptor associated factor 3): single-cell sequencing (PMID 28622514)
- TRPS1 (transcriptional repressor GATA binding 1): single-cell sequencing (PMID 28622514)
- UBE2L6 (ubiquitin conjugating enzyme E2 L6): single-cell sequencing (PMID 28622514)
- UNQ6494: single-cell sequencing (PMID 28622514)
- UQCRH (ubiquinol-cytochrome c reductase hinge protein): single-cell sequencing (PMID 28622514)
- WARS1 (tryptophanyl-tRNA synthetase 1): reported as WARS; single-cell sequencing (PMID 28622514)
- WSB2 (WD repeat and SOCS box containing 2): single-cell sequencing (PMID 28622514)
- ZBED2 (zinc finger BED-type containing 2): single-cell sequencing (PMID 28622514)
- ZEB1 (zinc finger E-box binding homeobox 1): single-cell sequencing (PMID 28622514)
